# transcribe

Organism: Homo sapiens
Source: Harmonizome dataset GeneRIF Biological Term Annotations
Set type: biological term
Association: gene-biological term associations from literature-supported statements describing functions of genes
Measurement: association by literature curation

Genes (11):
IKBKE IL10 KIR2DL2 KIR2DL3 KLRD1 NUCLEOLIN PNOC SOCS3 TGFB1 TP53 VIP
